MAPK1 (mitogen-activated protein kinase 1) (part 1 of 2)
Homo sapiens, KEA3, STRING library

Content: functional partners from STRING

Associated proteins (4648):
A1BG, A1BG-AS1, AARS1, AATF, ABCA1, ABCB1, ABCB5, ABCC1, ABCC2, ABCC3, ABCC6, ABCC8, ABCC9, ABCD1, ABCD2, ABCG2, ABI1, ABI2, ABL1, ABL2, ABR, ABTB1, ACACA, ACADM, ACAN,
ACAP1, ACAP2, ACAP3, ACAT1, ACAT2, ACE, ACE2, ACHE, ACKR1, ACKR2, ACKR3, ACKR5, ACLY, ACO2, ACOD1, ACP5, ACSL3, ACSL4, ACTA1, ACTA2, ACTB, ACTC1, ACTG1, ACTG2, ACTL6A,
ACTL6B, ACTN1, ACTN2, ACTN3, ACTN4, ACTR10, ACTR1A, ACTR1B, ACTR2, ACTR3, ACTR3B, ACTR3C, ACVR1, ACVR1B, ACVR1C, ACVR2A, ACVR2B, ACVRL1, ADA, ADA2, ADAM10, ADAM15, ADAM17, ADAM22, ADAMTS1,
ADAMTS3, ADAMTS4, ADAMTS5, ADAMTS6, ADAMTS7, ADAP1, ADAP2, ADAT1, ADCY1, ADCY10, ADCY2, ADCY3, ADCY4, ADCY5, ADCY6, ADCY7, ADCY8, ADCY9, ADCYAP1, ADGB, ADGRE1, ADGRV1, ADIPOQ, ADIPOR1, ADIPOR2,
ADK, ADM, ADORA1, ADORA2A, ADORA2B, ADORA3, ADRA1A, ADRA1B, ADRA1D, ADRA2A, ADRA2B, ADRA2C, ADRB1, ADRB2, ADRB3, AEBP2, AFDN, AFF4, AFG2A, AFG2B, AFP, AGA, AGAP1, AGAP10P, AGAP14P,
AGAP2, AGAP3, AGAP4, AGAP5, AGAP6, AGER, AGFG1, AGFG2, AGGF1, AGK, AGO1, AGO2, AGPAT2, AGRN, AGRP, AGT, AGTR1, AGTR2, AGTRAP, AGXT, AHI1, AHNAK, AHR, AIF1, AIFM1,
AIM2, AIMP1, AJUBA, AK2, AKAP1, AKAP11, AKAP12, AKAP13, AKAP17A, AKAP3, AKAP4, AKAP9, AKR1B1, AKR1B10, AKR1C3, AKT1, AKT1S1, AKT2, AKT3, AKTIP, ALAD, ALAS1, ALAS2, ALB, ALCAM,
ALDH18A1, ALDH1A1, ALDH7A1, ALDOA, ALDOB, ALDOC, ALG1, ALK, ALOX12, ALOX15, ALOX5, ALPG, ALPI, ALPK1, ALPL, ALPP, AMBRA1, AMH, AMHR2, AMOT, AMPH, AMY2A, AMY2B, ANGPT1, ANGPT2,
ANGPTL4, ANGPTL6, ANK1, ANK2, ANK3, ANKAR, ANKDD1A, ANKDD1B, ANKEF1, ANKFY1, ANKHD1, ANKK1, ANKLE1, ANKMY2, ANKRA2, ANKRD1, ANKRD10, ANKRD16, ANKRD17, ANKRD18A, ANKRD18B, ANKRD2, ANKRD20A1, ANKRD20A2P, ANKRD20A3P,
ANKRD20A4P, ANKRD22, ANKRD23, ANKRD24, ANKRD26, ANKRD27, ANKRD28, ANKRD29, ANKRD30A, ANKRD30B, ANKRD30BL, ANKRD35, ANKRD36, ANKRD36B, ANKRD36C, ANKRD37, ANKRD39, ANKRD42, ANKRD44, ANKRD45, ANKRD46, ANKRD49, ANKRD50, ANKRD52, ANKRD53,
ANKRD54, ANKRD55, ANKRD6, ANKRD60, ANKRD61, ANKRD62, ANKRD63, ANKRD65, ANKRD66, ANKRD7, ANKRD9, ANKS1A, ANKS1B, ANKS3, ANKS4B, ANKS6, ANOS1, ANPEP, ANTXR1, ANTXR2, ANXA1, ANXA2, ANXA3, ANXA4, ANXA5,
ANXA6, ANXA7, AP2A1, AP2A2, AP2B1, AP2M1, AP2S1, AP3B1, AP3M1, AP3M2, APAF1, APBB1, APBB1IP, APC, APEH, APEX1, APLP2, APOA1, APOB, APOC1, APOC2, APOE, APP, APPL1, APPL2,
APRT, AQP1, AQP10, AQP2, AQP3, AQP4, AQP5, AQP7, AQP9, AR, ARAF, ARAP1, ARAP2, ARAP3, ARC, AREG, AREL1, ARF1, ARF3, ARF4, ARF5, ARF6, ARFGAP1, ARFGAP2, ARFGAP3,
ARG1, ARHGAP1, ARHGAP12, ARHGAP15, ARHGAP17, ARHGAP19, ARHGAP27, ARHGAP29, ARHGAP31, ARHGAP35, ARHGAP45, ARHGAP9, ARHGDIA, ARHGDIB, ARHGEF1, ARHGEF12, ARHGEF2, ARHGEF28, ARHGEF3, ARHGEF4, ARHGEF7, ARID1A, ARID1B, ARID2, ARID3A,
ARID4A, ARID4B, ARID5A, ARL1, ARL10, ARL11, ARL13B, ARL14, ARL15, ARL16, ARL17A, ARL17B, ARL3, ARL4A, ARL4C, ARL4D, ARL5A, ARL5B, ARL5C, ARL6, ARL8A, ARL8B, ARL9, ARNT, ARPC1A,
ARPC1B, ARPC2, ARPC3, ARPC4, ARPC5, ARPC5L, ARR3, ARRB1, ARRB2, ARSA, ARSB, ARSH, ASAP1, ASAP2, ASAP3, ASB1, ASB10, ASB11, ASB12, ASB13, ASB14, ASB15, ASB16, ASB18, ASB2,
ASB3, ASB4, ASB5, ASB6, ASB7, ASB8, ASB9, ASCC1, ASH2L, ASIP, ASPM, ASPSCR1, ASZ1, ATAD1, ATAD2B, ATF1, ATF2, ATF3, ATF4, ATF5, ATF6, ATF6B, ATF7, ATG12, ATG13,
ATG16L1, ATG3, ATG4B, ATG5, ATG7, ATIC, ATM, ATN1, ATP11A, ATP12A, ATP1A1, ATP1A2, ATP1A3, ATP1A4, ATP1B1, ATP1B2, ATP1B3, ATP1B4, ATP2A1, ATP2A2, ATP2A3, ATP2B1, ATP2B2, ATP2B3, ATP2B4,
ATP2C1, ATP2C2, ATP4A, ATP5F1A, ATP5F1B, ATP5F1D, ATP5PB, ATP6AP2, ATP6V0D1, ATP6V0D2, ATP6V1A, ATP6V1B2, ATP6V1D, ATP7A, ATR, ATRX, ATXN1, ATXN2, AUH, AURKA, AURKB, AURKC, AUTS2, AVP, AVPR2,
AXIN1, AXIN2, AXL, AZU1, B2M, B9D1, BACE1, BAD, BAG1, BAG3, BAG6, BAIAP2, BAK1, BAMBI, BANF1, BANP, BARD1, BATF, BATF2, BATF3, BAX, BAZ2B, BBC3, BBS1, BBS10,
BBS2, BBS4, BCAM, BCAR1, BCHE, BCKDHA, BCKDK, BCL10, BCL11B, BCL2, BCL2A1, BCL2L1, BCL2L11, BCL2L2, BCL3, BCL6, BCL6B, BCR, BDKRB2, BDNF, BECN1, BGLAP, BGN, BHLHE41, BICRA,
BID, BIN1, BIN2, BIN3, BIRC2, BIRC3, BIRC5, BIRC6, BLK, BLNK, BLVRA, BLVRB, BLZF1, BMAL1, BMF, BMI1, BMP1, BMP15, BMP2, BMP3, BMP4, BMP5, BMP6, BMP7, BMPER,
BMPR1A, BMPR1B, BMPR2, BMX, BNIP3, BOLA2, BOLA2B, BOLL, BPI, BPNT2, BPTF, BRAF, BRCA1, BRCA2, BRD2, BRD3, BRD4, BRD8, BRDT, BRK1, BRSK1, BRSK2, BSCL2, BSG, BTC,
BTF3, BTG3, BTK, BTRC, BUB1, BUB1B, BUB1B-PAK6, BYSL, BZW1, C1QBP, C3, C3AR1, C4A, C4B, C4BPA, C5, C5AR1, C5AR2, C6orf120, C8B, CA2, CA4, CA9, CAB39, CABIN1,
CABS1, CACNA1A, CACNA1C, CACNG2, CACYBP, CAD, CADM1, CADPS2, CALB1, CALB2, CALCA, CALCOCO1, CALCR, CALD1, CALHM2, CALM1, CALM2, CALM3, CALR, CALU, CAMK1, CAMK1D, CAMK1G, CAMK2A, CAMK2B,
CAMK2D, CAMK2G, CAMK4, CAMKK1, CAMKK2, CAMKV, CAMLG, CAMP, CAMSAP1, CAMSAP2, CAMTA1, CANX, CAP1, CAPN1, CAPN10, CAPN11, CAPN12, CAPN13, CAPN14, CAPN15, CAPN2, CAPN3, CAPN5, CAPN6, CAPN7,
CAPN8, CAPN9, CAPNS1, CAPRIN1, CAPS, CAPS2, CAPSL, CAPZB, CARD10, CARD11, CARD16, CARD17P, CARD18, CARD8, CARD9, CASK, CASKIN1, CASKIN2, CASP1, CASP10, CASP14, CASP16P, CASP2, CASP3, CASP4,
CASP5, CASP6, CASP7, CASP8, CASP9, CASQ2, CASR, CAST, CAT, CAV1, CAV2, CAV3, CAVIN1, CBFB, CBL, CBLC, CBX1, CBX5, CCDC120, CCDC122, CCDC124, CCDC144A, CCDC6, CCDC85A, CCDC85B,
CCDC85C, CCK, CCKBR, CCL1, CCL11, CCL17, CCL18, CCL19, CCL2, CCL20, CCL21, CCL22, CCL26, CCL27, CCL3, CCL3L3, CCL4, CCL4L1, CCL5, CCL7, CCM2, CCN1, CCN2, CCN3, CCN4,
CCN5, CCNA1, CCNA2, CCNB1, CCNB2, CCNC, CCND1, CCND2, CCND3, CCNE1, CCNE2, CCNF, CCNG1, CCNG2, CCNH, CCNL2, CCNT1, CCNY, CCR1, CCR10, CCR2, CCR3, CCR4, CCR5, CCR6,
CCR7, CCR9, CCRL2, CCS, CCT2, CCT3, CCT4, CCT5, CCT6A, CCT6B, CCT7, CCT8, CD19, CD1B, CD1C, CD1D, CD2, CD200, CD209, CD22, CD24, CD247, CD27, CD274, CD276,
CD28, CD2AP, CD34, CD36, CD37, CD38, CD3D, CD3E, CD3G, CD4, CD40, CD40LG, CD44, CD47, CD5, CD55, CD58, CD63, CD68, CD69, CD7, CD74, CD80, CD81, CD82,
CD83, CD86, CD8A, CD9, CDA, CDC14A, CDC14B, CDC20, CDC20B, CDC25A, CDC25B, CDC25C, CDC27, CDC34, CDC37, CDC37L1, CDC42, CDC42BPA, CDC42BPB, CDC42BPG, CDC42EP2, CDC45, CDC5L, CDC6, CDC7,
CDH1, CDH11, CDH17, CDH2, CDH3, CDH5, CDIPT, CDK1, CDK12, CDK13, CDK14, CDK15, CDK16, CDK17, CDK18, CDK2, CDK20, CDK3, CDK4, CDK5, CDK5R1, CDK5RAP3, CDK6, CDK7, CDK9,
CDKN1A, CDKN1B, CDKN1C, CDKN2A, CDKN2B, CDKN2C, CDKN2D, CDKN3, CDX2, CDYL, CDYL2, CEBPA, CEBPB, CEBPD, CEBPG, CELF1, CENPC, CENPE, CENPS, CENPV, CEP135, CEP350, CEP55, CERK, CERS2,
CERS4, CERS5, CERS6, CFAP52, CFL1, CFLAR, CFTR, CGA, CHAT, CHEK1, CHEK2, CHGB, CHKA, CHL1, CHN1, CHN2, CHP1, CHP2, CHRD, CHRM1, CHRM3, CHRNA4, CHRNA7, CHRNE, CHST14,
CHUK, CIB1, CIB4, CIC, CIITA, CILK1, CIP2A, CIRBP, CISH, CIT, CITED2, CKM, CLCN1, CLCN6, CLDN1, CLDN2, CLDN3, CLDN4, CLDN5, CLDN7, CLEC3B, CLEC4E, CLEC4M, CLEC6A, CLEC7A,
CLHC1, CLIP1, CLK1, CLK2, CLK3, CLK4, CLOCK, CLTA, CLTC, CLTCL1, CLU, CMA1, CMKLR1, CMTM3, CNBD2, CNBP, CNKSR1, CNKSR2, CNN1, CNN2, CNN3, CNOT1, CNOT2, CNOT4, CNOT6,
CNOT6L, CNPPD1, CNR1, CNR2, CNTF, CNTFR, CNTLN, COL10A1, COL18A1, COL1A1, COL1A2, COL2A1, COL3A1, COL4A1, COL4A2, COL4A4, COL4A5, COL4A6, COL5A1, COPB1, COPG1, COPG2, COPS5, COPS6, CORO1A,
COX4I1, COX5B, COX8A, CPA1, CPEB4, CPLANE2, CPPED1, CPT1A, CPT1B, CR2, CRB1, CRB2, CREB1, CREB3, CREB3L1, CREB3L2, CREB3L3, CREB3L4, CREB5, CREBBP, CREG1, CREM, CRH, CRHR1, CRHR2,
CRK, CRKL, CRLF2, CRMP1, CRP, CRTC1, CRY1, CRY2, CRYAB, CRYZ, CRYZL1, CS, CSF1, CSF1R, CSF2, CSF3, CSF3R, CSK, CSNK1A1, CSNK1A1L, CSNK1D, CSNK1E, CSNK1G1, CSNK1G2, CSNK1G3,
CSNK2A1, CSNK2A2, CSNK2A3, CSNK2B, CSRP3, CST4, CST8, CSTF2, CSTF2T, CTCF, CTF1, CTLA4, CTNNB1, CTNND1, CTRL, CTSA, CTSB, CTSC, CTSD, CTSF, CTSG, CTSK, CTSL, CTSS, CTTN,
CTTNBP2, CUEDC2, CUL1, CUL3, CUL5, CUL7, CUX1, CUX2, CX3CL1, CX3CR1, CXCL1, CXCL10, CXCL11, CXCL12, CXCL13, CXCL16, CXCL2, CXCL5, CXCL8, CXCL9, CXCR1, CXCR2, CXCR3, CXCR4, CXCR5,
CYB5A, CYB5B, CYB5D1, CYB5R1, CYB5R2, CYB5R3, CYB5R4, CYB5R5, CYBA, CYBB, CYCS, CYFIP1, CYFIP2, CYLD, CYP19A1, CYP1A1, CYP1B1, CYP24A1, CYP27A1, CYP2A13, CYP2A6, CYP2A7, CYP2B6, CYP2E1, CYP3A4,
CYP51A1, CYP7A1, CYP8B1, CYSLTR1, CYTH1, CYTH2, CYTH3, CYTH4, DAAM1, DAAM2, DAB2, DAD1, DAG1, DAP, DAP3, DAPK1, DAPK2, DAPK3, DAPP1, DAXX, DAZL, DBH, DCAF11, DCC, DCLK1,
DCLK2, DCLK3, DCN, DCP1A, DCSTAMP, DCT, DCTN1, DCTN2, DCUN1D1, DCX, DDB1, DDIT3, DDIT4, DDR2, DDT, DDX17, DDX3X, DDX41, DDX5, DDX53, DDX55, DDX6, DDX60, DDX60L, DECR1,
DEFB103A, DEFB103B, DEFB4A, DEPTOR, DERL1, DES, DFFA, DFFB, DGCR8, DGKA, DGKB, DGKE, DGKQ, DHFR, DHH, DHX15, DHX8, DIABLO, DIAPH2, DICER1, DIO3, DIRAS1, DIRAS2, DIRAS3, DIS3,
DIS3L, DIS3L2, DISC1, DKK1, DLG1, DLG2, DLG3, DLG4, DLGAP1, DLL1, DLL4, DLX3, DLX5, DMAP1, DMBT1, DMC1, DMD, DMPK, DNAAF5, DNAH11, DNAJA3, DNAJB1, DNAJB7, DNAJC10, DNAJC27,
DNAJC3, DNAJC6, DNASE1, DNM1, DNM1L, DNM2, DNMT1, DNMT3A, DNMT3B, DNTT, DOCK1, DOCK2, DOCK5, DOCK9, DOK1, DOK2, DOK3, DOLPP1, DPP4, DPP7, DPYSL2, DPYSL3, DRC11, DRC11L, DRD1,
DRD2, DRD3, DRD4, DRD5, DROSHA, DSCAM, DSCR8, DSN1, DSP, DST, DSTN, DSTYK, DTNA, DUOX1, DUOX2, DUSP1, DUSP10, DUSP12, DUSP13B, DUSP14, DUSP15, DUSP16, DUSP18, DUSP19, DUSP2,
DUSP21, DUSP22, DUSP23, DUSP26, DUSP28, DUSP29, DUSP3, DUSP4, DUSP5, DUSP6, DUSP7, DUSP8, DUSP9, DUT, DVL1, DVL2, DVL3, DYNC1H1, DYNC1LI1, DYNC1LI2, DYNLL1, DYNLL2, DYRK1A, DYRK1B, DYRK2,
DYRK3, DYRK4, E2F1, E2F2, E2F3, E2F4, E2F5, E2F6, E2F7, E2F8, ECE1, ECH1, ECHDC1, ECHDC2, ECHS1, ECI1, ECI2, ECPAS, EDA, EDF1, EDN1, EDNRA, EDNRB, EEA1, EEF1A1,
EEF1A2, EEF1B2, EEF1D, EEF1G, EEF2, EEF2K, EEPD1, EFHB, EFL1, EFNA1, EFNA2, EFNA3, EFNA4, EFNA5, EFNB1, EFNB2, EFNB3, EFTUD2, EGF, EGFL7, EGFR, EGLN3, EGR1, EGR2, EGR3,
EGR4, EHBP1, EHBP1L1, EHHADH, EHMT2, EIF2A, EIF2AK1, EIF2AK3, EIF2AK4, EIF2B3, EIF2B5, EIF2S1, EIF2S3, EIF3A, EIF4A1, EIF4A2, EIF4B, EIF4E, EIF4EBP1, EIF4EBP2, EIF4EBP3, EIF4G1, EIF4G2, EIF4G3, EIF4H,
ELANE, ELAVL1, ELF3, ELK1, ELK3, ELK4, ELN, ELOB, ELP1, ELSPBP1, EMD, EML4, ENAH, ENDOG, ENG, ENO1, ENO2, ENPEP, ENPP1, ENPP2, ENTPD1, ENY2, EOMES, EP300, EP400,
EPAS1, EPC2, EPCAM, EPHA1, EPHA10, EPHA2, EPHA3, EPHA4, EPHA5, EPHA6, EPHA7, EPHA8, EPHB1, EPHB2, EPHB3, EPHB4, EPHB6, EPHX2, EPM2A, EPO, EPOR, EPRS1, EPS15, EPS8, EPS8L1,
EPS8L2, ERAS, ERBB2, ERBB3, ERBB4, ERBIN, ERCC1, ERCC2, ERCC4, EREG, ERF, ERG, ERN1, ERN2, ERRFI1, ERVW-1, ESAM, ESM1, ESPL1, ESPN, ESPNL, ESR1, ESR2, ESRP1, ESRRA,
ESRRB, ESS2, ESX1, ETS1, ETS2, ETV1, ETV2, ETV3, ETV3L, ETV4, ETV5, ETV6, EVL, EVPL, EWSR1, EXOC2, EXOC5, EXOC7, EYA1, EYA4, EZH2, EZR, F11R, F2, F2R,
F2RL1, F3, FA2H, FAAH, FABP4, FABP5, FABP7, FADD, FAF2, FAH, FAM114A2, FAM131B, FANCM, FANK1, FARS2, FARSA, FARSB, FAS, FASLG, FASN, FAU, FBF1, FBL, FBLIM1, FBN1,
FBN2, FBXL2, FBXL20, FBXO2, FBXO32, FBXO42, FBXW11, FBXW2, FBXW7, FBXW8, FCER1G, FCGR1A, FCGR1BP, FCGR2A, FCGR2B, FCGRT, FCHO1, FCHO2, FDFT1, FEM1A, FEM1B, FEM1C, FEN1, FER, FERMT2,
FES, FEV, FFAR2, FFAR4, FGA, FGB, FGD1, FGF1, FGF10, FGF11, FGF12, FGF13, FGF14, FGF16, FGF17, FGF18, FGF19, FGF2, FGF20, FGF21, FGF22, FGF23, FGF3, FGF4, FGF5,
FGF6, FGF7, FGF8, FGF9, FGFR1, FGFR2, FGFR3, FGFR4, FGG, FGR, FH, FHDC1, FHL1, FHL2, FHL3, FHL5, FIG4, FIGN, FIGNL1, FKBP10, FKBP1A, FKBP1C, FKBP2, FKBP4, FKBP5,
FKBP6, FKBP7, FKBP8, FLG, FLI1, FLII, FLNA, FLNB, FLNC, FLOT1, FLT1, FLT3, FLT3LG, FLT4, FMN1, FMN2, FMNL1, FMR1, FN1, FNDC1, FNDC3A, FNDC5, FNTB, FOS, FOSB,
FOSL1, FOSL2, FOXA1, FOXA2, FOXB1, FOXC2, FOXG1, FOXK1, FOXK2, FOXL2, FOXM1, FOXO1, FOXO3, FOXO4, FOXO6, FOXP3, FPR1, FPR2, FPR3, FRK, FRMD4A, FRMD4B, FRMPD2, FRS2, FRS3,
FSHB, FSHR, FST, FSTL1, FTH1, FTL, FUCA1, FUCA2, FURIN, FUT1, FXR1, FXR2, FXYD2, FXYD5, FYN, FZD1, FZD2, FZD9, FZR1, G3BP1, G3BP2, G6PD, GAB1, GAB2, GABARAP,
GABARAPL1, GABARAPL2, GABPA, GABPB1, GABPB2, GABRR1, GABRR3, GAD2, GADD45A, GADD45B, GAK, GAL, GALC, GALNS, GAP43, GAPDH, GAPDHS, GAPVD1, GARNL3, GARS1, GART, GAS2L3, GAS6, GAS7, GAST,
GATA1, GATA2, GATA3, GATA4, GATA5, GATA6, GBA1, GBA2, GCA, GCAT, GCC2, GCG, GCK, GCLC, GCLM, GCN1, GDF11, GDF15, GDF2, GDF5, GDF6, GDI1, GDI2, GDNF, GEM,
GFAP, GFI1, GFM1, GFPT1, GFPT2, GGA3, GGH, GGT1, GGT2P, GGTLC1, GGTLC2, GGTLC3, GH1, GH2, GHDC, GHR, GHRL, GINS2, GIPC1, GIT1, GIT2, GJA1, GJA5, GJD2, GLA,
GLB1, GLI1, GLI2, GLI3, GLIS2, GLO1, GLP1R, GLP2R, GLRX, GLRX3, GLRX5, GLS, GLUL, GLYR1, GM2A, GMDS, GMFB, GMIP, GNA11, GNA12, GNA13, GNA14, GNA15, GNAI1, GNAI2,
GNAI3, GNAL, GNAO1, GNAQ, GNAS, GNAT1, GNAT2, GNAT3, GNAZ, GNB1, GNB2, GNB3, GNB4, GNB5, GNG10, GNG11, GNG12, GNG13, GNG2, GNG3, GNG4, GNG5, GNG7, GNG8, GNGT1,
GNGT2, GNRH1, GNRHR, GNS, GOLGA2, GOLGA4, GOLPH3, GORASP1, GORASP2, GOT2, GP6, GPD1, GPD1L, GPER1, GPI, GPN2, GPR132, GPR135, GPR55, GPR83, GPR87, GPRIN2, GPS2, GPT, GPX1,
GPX2, GPX3, GPX4, GPX7, GPX8, GRAMD2B, GRAP, GRAP2, GRB10, GRB14, GRB2, GRB7, GRHL1, GRHL2, GRIA1, GRIA2, GRIA4, GRID2IP, GRIN1, GRIN2A, GRIN2B, GRIN2C, GRIN2D, GRIN3A, GRIN3B,
GRK2, GRM1, GRM2, GRM3, GRM4, GRM5, GRM7, GRN, GRP, GSK3A, GSK3B, GSN, GSPT1, GSPT2, GSR, GSTA1, GSTA2, GSTA4, GSTK1, GSTM1, GSTM2, GSTM3, GSTM4, GSTM5, GSTP1,
GTF2A2, GTF2B, GTF2H2, GTF2H2C, GTF2I, GTF2IRD1, GTF3A, GTPBP4, GUCY1A1, GUCY1A2, GUCY1B1, GUCY2C, GUCY2D, GUCY2F, GUK1, GUSB, GYPC, GYS1, GYS2, GZMB, H1-0, H2AC18, H2AC20, H2AC4, H2AX,
H2AZ1, H2AZ2, H2BC1, H2BC21, H3-3A, H3-3B, H3-5, H3-7, H3C13, H3C14, H3C15, H4C1, H4C11, H4C12, H4C13, H4C14, H4C15, H4C16, H4C2, H4C3, H4C4, H4C5, H4C6, H4C8, H4C9,
H6PD, HACE1, HADHA, HADHB, HAL, HAMP, HAND2, HARS2, HAS2, HBB, HBE1, HBEGF, HBS1L, HCK, HCLS1, HCRT, HDAC1, HDAC10, HDAC11, HDAC2, HDAC3, HDAC4, HDAC5, HDAC6, HDAC7,
HDAC8, HDAC9, HDLBP, HEBP2, HECTD1, HECTD2, HECTD3, HECW1, HECW2, HELZ2, HERC3, HERC4, HERC5, HERC6, HEXB, HGF, HHEX, HIBCH, HIC1, HIC2, HIF1A, HIPK1, HIPK2, HIPK3, HIVEP1,
HIVEP2, HIVEP3, HK1, HK2, HLA-A, HLA-B, HLA-C, HLA-DQA1, HLA-DQB1, HLA-DRB1, HMBS, HMGA2, HMGB1, HMGCR, HMGN1, HMMR, HMOX1, HMOX2, HNF1A, HNF1B, HNF4A, HNF4G, HNRNPA0, HNRNPA1, HNRNPA1L2,
HNRNPA2B1, HNRNPA3, HNRNPAB, HNRNPC, HNRNPCL1, HNRNPCL2, HNRNPD, HNRNPDL, HNRNPK, HNRNPM, HNRNPR, HOMER1, HOMER2, HOXB9, HPCA, HPCAL1, HPD, HPGDS, HPRT1, HPS3, HRAS, HRC, HRNR, HS2ST1, HSD17B6,
HSF1, HSF2, HSF4, HSF5, HSFX1, HSFX2, HSH2D, HSP90AA1, HSP90AB1, HSP90B1, HSPA1A, HSPA1B, HSPA1L, HSPA2, HSPA4, HSPA4L, HSPA5, HSPA6, HSPA8, HSPA9, HSPB1, HSPB2, HSPB3, HSPB6, HSPB8,
HSPD1, HSPE1, HSPG2, HSPH1, HTN3, HTR1A, HTR2A, HTR2B, HTR7, HTRA2, HTT, HUNK, HUWE1, HYAL1, HYAL2, HYDIN, IBSP, ICAM1, ICAM2, ICAM3, ICMT, ID1, ID2, IDE, IDH1,
IDH2, IDO1, IER2, IER3, IFI44, IFI44L, IFIH1, IFIT1, IFIT2, IFIT3, IFNA1, IFNA13, IFNA2, IFNA4, IFNA6, IFNAR1, IFNB1, IFNG, IFNGR1, IFNL1, IFNL3, IGBP1, IGDCC3, IGDCC4, IGF1,
IGF1R, IGF2, IGF2BP1, IGF2BP3, IGF2R, IGFBP1, IGFBP2, IGFBP3, IGFBP4, IGFBP5, IGHV4-38-2, IHH, IKBKB, IKBKE, IKBKG, IKZF1, IKZF3, IKZF4, IKZF5, IL10, IL10RA, IL11, IL11RA, IL12RB1, IL12RB2,
IL13, IL15, IL16, IL17A, IL17F, IL17RA, IL17RC, IL17RD, IL18, IL18BP, IL18R1, IL19, IL1A, IL1B, IL1R1, IL1R2, IL1RAP, IL1RN, IL2, IL20RA, IL20RB, IL21, IL22, IL22RA1, IL23A,
IL23R, IL24, IL27, IL27RA, IL2RA, IL2RB, IL2RG, IL3, IL31, IL31RA, IL32, IL33, IL33R, IL34, IL36A, IL36B, IL36G, IL36R, IL36RN, IL37, IL38, IL3RA, IL4, IL4I1, IL4R,
IL5, IL6, IL6R, IL6ST, IL7, IL9, ILF2, ILF3, ILK, ILKAP, ILRUN, IMMT, IMPDH1, INA, INAVA, INCENP, INF2, ING3, INHA, INHBA, INHBB, INPP1, INPP5D, INPPL1, INS,
INS-IGF2, INSR, INSRR, INVS, IP6K1, IP6K2, IP6K3, IPMK, IPO7, IPO8, IQGAP1, IQGAP2, IQGAP3, IRAK1, IRAK2, IRAK3, IRAK4, IRF1, IRF3, IRF4, IRF5, IRF6, IRF7, IRF8, IRF9,
IRS1, IRS2, IRS4, IRX6, ISCU, ISG15, IST1, ISYNA1, ITCH, ITFG1, ITGA2, ITGA2B, ITGA3, ITGA4, ITGA5, ITGA6, ITGA9, ITGAE, ITGAL, ITGAM, ITGAV, ITGAX, ITGB1, ITGB2, ITGB3,
ITGB4, ITGB5, ITGB6, ITGB7, ITGB8, ITIH4, ITK, ITPA, ITPK1, ITPKA, ITPKB, ITPKC, ITPR1, ITPR2, ITPR3, ITSN1, ITSN2, IVD, IVL, JAG1, JAG2, JAK1, JAK2, JAK3, JAM3,
JARID2, JDP2, JMJD6, JUN, JUNB, JUND, KANK1, KANK2, KANK3, KANK4, KARS1, KAT2A, KAT2B, KAT5, KAT6A, KAT8, KATNA1, KATNAL2, KCNA1, KCNAB1, KCND2, KCNH2, KCNH8, KCNJ11, KCNMA1,
KCNN1, KCNN2, KCNN3, KCNN4, KDM1A, KDM1B, KDM4A, KDM5B, KDM6A, KDM6B, KDM7A, KDR, KEAP1, KHDRBS1, KHSRP, KIAA1549, KIDINS220, KIF11, KIF16B, KIF18A, KIF18B, KIF19, KIF22, KIF26A, KIF2C,
KIF3A, KIF3B, KIF5A, KIF5B, KIF5C, KIFAP3, KIR2DL3, KISS1, KISS1R, KIT, KITLG, KL, KLB, KLC1, KLC4, KLF1, KLF10, KLF11, KLF12, KLF13, KLF15, KLF16, KLF17, KLF2, KLF3,
KLF4, KLF5, KLF6, KLF7, KLF8, KLF9, KLHDC1, KLHDC10, KLHDC2, KLHDC9, KLHL20, KLHL24, KLHL29, KLK3, KLK4, KLRD1, KLRK1, KMT2A, KMT2B, KMT2D, KNG1, KPNB1, KRAS, KREMEN1, KREMEN2,
KRT10, KRT14, KRT18, KRT19, KRT20, KRT5, KRT7, KRT8, KSR1, KSR2, L1CAM, LACC1, LAMA2, LAMB3, LAMP1, LAMP2, LAMTOR2, LAMTOR3, LANCL1, LANCL2, LARGE1, LAT, LCK, LCN2, LCP1
